# ALX1 (ALX homeobox 1)

Organism: Homo sapiens
Source: ChEA3 tissue library, lung
Content: genes co-expressed with the factor in samples of this tissue

Co-expressed genes (300):
PAQR9, SP9, HOXD8, GIP, FOXO1B, FAM81A, GATA4, GCG, LHX8, KERA, RP11-356M20.1, BHLHE23, SGK2, RSPO3, DKK1, KMT5AP1, ATP6V1E2, RP11-603B24.1, PGD, RP11-697E2.7, NKX2-5, IRS4, AC243734.1, IGF2BP1, RP13-395E19.2,
GSR, APLP1, CH17-39B16.5, FOXD4, MTND5P27, RPL12P40, PAX6, FBXO17, PRAMEF17, PI15, AC078899.1, CACNG7, JPH3, ZNF280A, ANKRD30A, HAVCR1, RP11-1198D22.1, MIR1915HG, RP11-501C14.7, ATP8A2P1, UGDH, RP6-24A23.6, DDX46, B4GALNT1, TICRR,
AKR1C3, RP5-862P8.2, NPM1P11, MCM10, AKR1B10, PPP6R3, TWNK, NEIL3, SRC, UBTFL8, KRT18, ARHGAP11A, SARS2, FADS2B, CSGALNACT1, GABRB3, FZD8, PBK, ERCC6L, NQO1, C1QBP, PPP2R2C, GABRA5, KCTD15, BCO1,
ARSL, HCN2, INSL4, MESP1, RRS1, NPM3, RHPN2, ADRA2C, RP11-1084J3.1, ADRA1B, TRIM16, SMYD5, FBL, DNAJC22, CDCA2, RGS20, MRM1, RCCD1, UNKL, RP11-175P19.2, CHST13, RP11-496I2.5, KPNB1, CCT3, PDLIM5,
HSPA9, DDX21, CCT7, RP11-703I16.3, AKR1C4, RTN4RL2, CBX8, KPNA2, SEC23IP, UBA2, FKBP4, SNRPA, LDHB, HSP90AB1, IER5L, ANO5, STIP1, TBX20, GOLGA8T, PFKP, SNORC, RP11-294C11.11, RP3-455H14.1, TRIML2, G6PD,
SCARB1, KAAG1, SYT3, RP1-85D24.1, GCNT3, MTNR1A, TBX18, GTPBP4, NALF2, SLC16A4, NOLC1, ELOVL2, TRIM16L, CLN6, SOCS6, PRDX1, CYB5B, LGR4, PDZD8, PHKA1, SLC16A13, FAM43B, DARS2, RIC8B, ALDH1A1,
HNF1A, SRXN1, METTL16, MRPL12, KIF11, PLK1, EEF1B2P3, GEMIN4, ADD2, MELK, MRPS35, CCT4, TNFRSF1A, COMMD4, GPX2, URI1, GUSBP12, SKIDA1, CNNM1, DNMT3B, HMX1, SPDL1, IMMT, MID1, FADD,
AAAS, KIF23, HSPA4, WT1, RAD54B, MNX1, CPLX2, PIR, EXO1, CPT1A, GGT1, SHCBP1, UNC5D, GJA1, EARS2, SIX5, ALYREF, ZSWIM9, ERF, UBQLN4P1, GLI1, IGHMBP2, PRAME, EPOP, DNA2,
PTGES3, PDCD11, ANKRD30BL, CCNB2, CERS1, LHX2, FOXD3, CCT2, PLCD3, POLR1A, RP11-386M24.4, SPR, SLC17A1, ANP32A, PAK4, FAM131C, TYMS, SMARCD1, CTD-2299E8.1, FOXL2, PCBD1, HAUS6, BAIAP2L2, GLP2R, CEP55,
CH17-296N19.1, KCTD1, TXNRD3, ACLY, TRAP1, SDSL, HOXA1, MTCO3P10, BCCIP, C3orf80, FANCI, NUCLEOLIN, GSK3A, TRIM67, C2orf72, DTL, MRPS23, GINS1, RP11-296E7.1, GRHPR, PELP1, CCDC86, MAK16, PRC1, MRPS16,
PTGR1, MLNR, UBE2T, ABCB6, TKT, GLDC, AHCY, NCAPG2, HOXB8, MISP, CTD-2116N17.1, RP4-673D20.6, C19orf81, UQCRFS1, LRRC4B, U2AF2, UTP14A, TBCE, IARS2, VCP, GSTP1, HJURP, DIS3L, CLSPN, EFNA2,
MRPS27, F13B, C11orf86, WNT10B, SLC35F3, SUV39H2, TEDC2, INCENP, ISL2, CH17-39B16.1, CTPS1, CSE1L, NECAB2, RPL6P25, BLVRB, AIFM2, NPM1, SLC25A3, UCK2, RP11-415I12.2, COX11, EFTUD2, NIPA1, NKX1-1, SHTN1
